Organism: Mus musculus
Source: MSigDB 2026.2.Mm, GO biological process

Members (39):
Abca1, Abca12, Abca13, Abca3, Abca5, Abca7, Abca8a, Abca8b, Abcb4, Abcg1, Abcg4, Adipoq, Anxa2, Apoa1, Apoe, Cav1, Ces1a, Ces1e, Ces1f, Ces1g, Commd1, Eepd1, Gps2, Ldlrap1, Lipg,
Lrp1, Mpo, Nfkb1, Nr1h2, Nr1h3, Pltp, Pon1, Pparg, Ptch1, Scp2, Sirt1, Trem2, Washc1, Zdhhc8

Gene list: GOBP_POSITIVE_REGULATION_OF_STEROL_TRANSPORT
positive regulation of sterol transport
Exact source: GO:0032373
